Organism: Candida parapsilosis CDC317
Source: Gene Ontology annotations
Aspect: molecular function
Evidence codes: IEA electronic annotation

Genes annotated directly (1):
- RIB1: enables, IEA

GO term: GTP cyclohydrolase II activity
Catalysis of the reaction: GTP + 4 H2O = 2,5-diamino-6-hydroxy-4-(5-phosphoribosylamino)-pyrimidine + formate + 3 H+ + 2 phosphate.
Identifier: GO:0003935
Parent terms: is a GTP cyclohydrolase activity
